Gene list: V(D)J recombination
Species: Homo sapiens
Database: Harmonizome dataset GO Biological Process Annotations 2025
Description: The process in which immune receptor V, D, and J, or V and J gene segments, depending on the specific receptor, are recombined within a single locus utilizing the conserved heptamer and nonomer recombination signal sequences (RSS). (Gene Ontology, GO_0033151)
Link: http://amigo.geneontology.org/amigo/term/GO:0033151
Set type: biological process
Association: gene-biological process associations from curated gene annotations
Measurement: association by literature curation

Genes (13):
- CYREN (cell cycle regulator of NHEJ)
- DCAF1 (DDB1 and CUL4 associated factor 1)
- HMGB1 (high mobility group box 1)
- HMGB2 (high mobility group box 2)
- LIG4 (DNA ligase 4)
- LRIG1 (leucine rich repeats and immunoglobulin like domains 1)
- LRIG3 (leucine rich repeats and immunoglobulin like domains 3)
- NHEJ1 (non-homologous end joining factor 1)
- PRKDC (protein kinase, DNA-activated, catalytic subunit)
- RAG1 (recombination activating 1)
- RAG2 (recombination activating 2)
- TCF7L1 (transcription factor 7 like 1)
- XRCC4 (X-ray repair cross complementing 4)
